# ZNF205 (zinc finger protein 205)

Organism: Homo sapiens
Source: ChEA3 tissue library, endocrine glands
Content: genes co-expressed with the factor in samples of this tissue

Co-expressed genes (300):
ARHGEF25, LMNTD2, KRT13, PPP1R9B, PPP1R35, NEURL4, NPPA, ASMTL, OPLAH, STUB1, TRIM54, TRIOBP, C6orf47, CPLX3, CDK3, SELENON, MUSTN1, VPS9D1, FAM86C1P, MYG1, ANG, PCBP4, CBR3, PCOLCE, CEP131,
LMAN1L, PCBP2, NAA60, SLC37A4, PGAM2, PINK1, DIPK1B, GFER, LIAT1, RAI2, CCDC183, EEF2KMT, CELF6, NUDT14, NUP210P3, RP11-50E11.2, FAM238A, MYH1, DES, JAG2, RP11-434D12.1, BCL7C, REP15, RP4-777O23.3, CROCC,
RIPOR1, AP000347.4, AC241585.1, BRD3OS, CHMP6, BBOF1, GJA5, TTC36, FGF11, VXN, EFS, OS9, CLASRP, CST13P, NUPR2, SAA1, RPL23AP1, POLDIP2, C5orf67, ADIRF, SGSM2, ZNF512, ARL6IP4, EIF4ENIF1, PTCHD3P1,
AC018804.6, KIAA0040, MICE, RP11-403P17.5, LMOD1, SPEG, FBXL19, ALX3, PRSS51, AC108938.5, RP11-266K4.1, ALLC, GRIP2, C1QTNF9, IFITM4P, RP11-23J9.7, GPN1, ERLEC1P1, MYOT, RP11-1223D19.1, CFAP99, AC213203.1, RP11-322E11.6, KLRA1P, R3HDM2,
RP11-204M4.2, RP11-903H12.5, SH3BP1, RP11-27I1.4, ZNF337, GFOD3P, CAPN3, PLEKHO1, MAL2, CACNA1C, ZNF32, AC090958.5, CYP4F25P, FAM187A, AC010547.9, ESRRA, AGAP9, KIZ, CHRND, CCDC192, RP11-392E22.5, XXBAC-BPG181B23.6, SUGT1P1, RP11-73B2.6, ULK4P1,
RP11-141C7.2, DPYS, ENPP7P4, OVOL1, PGBD4P3, ZBTB32, RPS21P4, RNASE2, PPP1R16A, EEF1D, CCNQ, BRINP3, DEFB109D, SAA2-SAA4, PARP4P3, TSSK1B, IDSP1, ST6GALNAC6, C14orf93, RNF2P1, RP11-369J21.13, SMPDL3B, SORBS3, DEFB131A, RP11-551L14.8,
TDH, RP11-23J9.6, THAP3, RPSAP41, LRCOL1, ZNF705A, DRC11L, ADGRG3, PRB3, XXBAC-BPG32J3.20, C16orf82, COCH, CATSPERZ, AK1, RP11-303G3.6, LA16C-306E5.2, MT1DP, HCG27, MBL1P, ENPP7P3, FAM236A, GS1-259H13.13, UGT2B17, ZBTB45P1, BMS1P3,
DDN, AGAP2, SORD2P, EML3, RP3-465N24.5, ANKRD62P1, KRT5, AC131097.4, ANTXRL, WDR24, MIPEPP3, RP11-81A22.5, C20orf204, RP5-937E21.8, ZCCHC18, RCC1L, TEX21P, C1QTNF9B, RP1-172N19.1, RNASE4, RP11-495P10.10, RP11-141C7.5, BP-2171C21.2, GREP1, RP11-382B18.5,
CXorf51B, NBPF5P, CTD-2547E10.6, PPP1R2B, RP11-262H14.11, ATE1OSP, MT1X, RP5-905H7.10, SLC25A24P1, AC096579.13, RP11-403I13.4, SCAMP1, HOXB3, RP11-322N21.2, RNY4P13, DEFB109A, FAM90A2P, XX-FW81066F1.2, PPP1R2, ZFPM1, TRBV27, ADAM7, RP11-402G3.5, AC027682.1, MAN2A2,
CALML3, RP11-84A14.6, BMS1P21, RP11-402G3.3, RP11-794P6.2, DEFB109B, RP11-343C2.7, ACOT6, CCDC179, ZNF705EP, MRPL35P3, HSFY2, RP11-419C5.2, KRTAP5-2, ABHD16A, OR6E1P, PFN1P6, MAZ, SYNM, GUCY2C, STRIP1, RP11-119D9.4, CTD-2313N18.7, TP53TG3, PPP1R2P1,
TUBA3D, ZFP41, RP11-248C1.3, AC007875.2, RP11-249L12.1, CLDN34, FHL1, GPR55, OR2C3, CR392000.1, AC005779.2, RNASE11, BEGAIN, RP11-206L10.8, RP11-236F9.2, FXYD6-FXYD2, H3-4, CDRT15, CADM3, CDIPTOSP, RP11-100G15.10, ENPP7P1, SSPN, CH17-478G19.2, ACTN3,
RP11-508N22.9, TRGV3, TMED6, HCG22, ASCL5, BAHCC1, TUBA3C, CTD-2285G11.1, CH17-472G23.1, AKR1C2, MS4A15, TSSK2, RP11-96L14.8, PLGLB2, ZFTA, ST7, RP11-403F21.4, CHSY3, AC068279.3, ALG1L2, RP11-702H23.2, TRGV2, CALHM6, OR10R2, GAPDHS
